Organism: Schizosaccharomyces pombe
Source: Gene Ontology annotations
Aspect: biological process
Evidence codes: IBA biological aspect of ancestor

Genes annotated directly (1):
- chl1 (ATP-dependent DNA helicase Chl1): involved in, IBA

Further genes annotated to more specific terms (7):
mis4, psc3, psm1, psm3, rad21, SPOM_SPAC9G1.08C, ssl3

GO term: establishment of sister chromatid cohesion
The process in which the sister chromatids of a replicated chromosome become associated with each other during S phase.
Identifier: GO:0034085
Parent terms: is a cell cycle process; part of sister chromatid cohesion
Child terms with annotated genes: establishment of mitotic sister chromatid cohesion (7)
